ELAVL4
Homo sapiens, miEAA, miRTarBase mature

microRNAs (22):
hsa-miR-371a-5p hsa-miR-514b-5p hsa-miR-607 hsa-miR-141-3p hsa-miR-526b-5p hsa-miR-3163 hsa-miR-371b-5p hsa-miR-510-3p hsa-miR-578 hsa-miR-340-5p hsa-miR-3121-3p hsa-miR-4635 hsa-miR-373-5p hsa-miR-548c-3p hsa-miR-616-5p hsa-miR-488-5p hsa-miR-372-5p hsa-miR-21-5p hsa-miR-513c-5p hsa-miR-643 hsa-miR-10b-3p hsa-miR-375-3p
